# protein localization to motile cilium

Organism: Danio rerio
Source: Gene Ontology annotations
Aspect: biological process
Evidence codes: ISS sequence or structural similarity

A process in which a protein is transported to, or maintained in, a location within a motile cilium.

Genes annotated directly (1):
- dnaaf11 (dynein axonemal assembly factor 11): involved in, ISS

Identifier: GO:0120229
Parent terms: is a protein localization to cilium
